# Alcoholic Steatohepatitis

Organism: Homo sapiens
Source: Harmonizome dataset DisGeNET Gene-Disease Associations
Set type: disease
Association: gene-disease associations curated from genetic association studies
Measurement: genetic association by data aggregation from genome-wide association and other genetic association studies

Genes (30):
- ADIPOQ (adiponectin, C1Q and collagen domain containing)
- ADRA2A (adrenoceptor alpha 2A)
- CAV1 (caveolin 1)
- CIDEC (cell death inducing DFFA like effector c)
- CISD1 (CDGSH iron sulfur domain 1)
- CYP2E1 (cytochrome P450 family 2 subfamily E member 1)
- ENTPD1 (ectonucleoside triphosphate diphosphohydrolase 1)
- GSDMD (gasdermin D)
- GSTP1 (glutathione S-transferase pi 1)
- HMGB1 (high mobility group box 1)
- IL1B (interleukin 1 beta)
- IL37 (interleukin 37)
- IL4 (interleukin 4)
- MAT1A (methionine adenosyltransferase 1A)
- MTOR (mechanistic target of rapamycin kinase)
- NLRP3 (NLR family pyrin domain containing 3)
- OCLN (occludin)
- P2RX7 (purinergic receptor P2X 7)
- P2RY2 (purinergic receptor P2Y2)
- PARP1 (poly(ADP-ribose) polymerase 1)
- PPARA (peroxisome proliferator activated receptor alpha)
- PPARD (peroxisome proliferator activated receptor delta)
- REG3A (regenerating family member 3 alpha)
- SLU7 (spliceosome associated SLU7)
- SOD1 (superoxide dismutase 1)
- STK11 (serine/threonine kinase 11)
- TGFB1 (transforming growth factor beta 1)
- TGM2 (transglutaminase 2)
- TNF (tumor necrosis factor)
- TP53 (tumor protein p53)

Link: https://www.disgenet.org/browser/0/1/0/C2718067
